oxidoreductase activity, acting on metal ions
Drosophila melanogaster, Gene Ontology annotations

Catalysis of an oxidation-reduction in which the oxidation state of metal ion is altered.

Identifier: GO:0016722
Parent terms: is a oxidoreductase activity
Child terms with annotated genes: oxidoreductase activity, acting on metal ions, NAD or NADP as acceptor (1); oxidoreductase activity, acting on metal ions, oxygen as acceptor (6); transmembrane ascorbate ferrireductase activity (8)
Aspect: molecular function
Evidence codes: IDA direct assay; ISS sequence or structural similarity

Genes annotated directly (2):
- CG8399 (uncharacterized protein): enables, IDA PMID:14499595
- nemy (no extended memory): enables, ISS

Further genes annotated to more specific terms (13):
- CG10165 (uncharacterized protein)
- CG10337 (uncharacterized protein)
- CG1275 (uncharacterized protein)
- CG13077 (uncharacterized protein)
- CG13078 (uncharacterized protein)
- CG14882 (uncharacterized protein)
- CG3592 (uncharacterized protein)
- Fer1HCH (Ferritin 1 heavy chain homologue)
- Fer3HCH (Ferritin 3 heavy chain homologue)
- fh (frataxin)
- Mco1 (Multicopper oxidase 1)
- Mco3 (Multicopper oxidase 3)
- Mco4 (Multicopper oxidase 4)
